Organism: Homo sapiens
Source: Harmonizome dataset MiRTarBase microRNA Targets
Set type: microRNA
Association: target gene-microRNA associations from low-throughput or high-throughput microRNA targeting studies
Measurement: association by data aggregation

Genes (10):
CBX6 CNP FRMD8 H4C3 HNRNPF HSD17B12 PARP1 PLK1 PPP1R8 RAB1B

Set: hsa-miR-874-3p
Link: http://mirtarbase.mbc.nctu.edu.tw/php/detail.php?mirtid=MIRT037759
